Gene list: ACVR2B
Species: Homo sapiens
Database: Harmonizome dataset KEA Substrates of Kinases
Description: activin A receptor, type IIB. Activins are dimeric growth and differentiation factors which belong to the transforming growth factor-beta (TGF-beta) superfamily of structurally related signaling proteins. Activins signal through a heteromeric complex of receptor serine kinases which include at least two type I (I and IB) and two type II (II and IIB) receptors. These receptors are all transmembrane proteins, composed of a ligand-binding extracellular domain with cysteine-rich region, a transmembrane domain, and a cytoplasmic domain with predicted serine/threonine specificity. Type I receptors are essential for signaling; and type II receptors are required for binding ligands and for expression of type I receptors. Type I and II receptors form a stable complex after ligand binding, resulting in phosphorylation of type I receptors by type II receptors. Type II receptors are considered to be constitutively active kinases. This gene encodes activin A type IIB receptor, which displays a 3- to 4-fold higher affinity for the ligand than activin A type II receptor. [provided by RefSeq, Jul 2008] (NCBI Entrez Gene Database, 93)
Link: http://www.ncbi.nlm.nih.gov/gene/93
Set type: kinase
Association: substrate-kinase associations from low-throughput or high-throughput phosphoproteomics data
Measurement: association by data aggregation

Genes (1):
- BMP2 (bone morphogenetic protein 2)
